Organism: Homo sapiens
Source: Harmonizome dataset HMDB Metabolites of Enzymes
Set type: metabolite
Association: protein-metabolite associations by manual literature curation
Measurement: association by literature curation

Genes (1):
- OXTR (oxytocin receptor)

Gene set: Carbetocin
Oxytocin in which the hydrogen on the phenolic hydroxy group is substituted by methyl, the amino group on the cysteine residue is substituted by hydrogen, and the sulfur of the cysteine residue is replaced by a methylene group. A synthetic carba-analogue of oxytocin, it is used to control bleeding after giving birth. Like oxytocin, it causes contraction of the uterus. (Chemical Entities of Biological Interest Ontology, CHEBI_59204)
Link: http://www.hmdb.ca/metabolites/HMDB15402
